Cell type: Activated effector memory CD8+ T cell, Airway
Species: Homo sapiens
Database: CellMarker 2.0
Papers: Longitudinal profiling of respiratory and systemic immune responses reveals myeloid cell-driven lung inflammation in severe COVID-19. Immunity 2021 (PMID 33765436)
Tissue: Airway
Condition: normal

Marker genes (2):
- CXCR5 (C-X-C motif chemokine receptor 5): experiment (PMID 33765436)
- CD8A (CD8 subunit alpha): reported as CD8; experiment (PMID 33765436)
